# BX-320

Organism: Homo sapiens
Source: DSigDB
Evidence: kinase inhibitor profiling, MRC panel

Targets (9):
- PRKAA2 (protein kinase AMP-activated catalytic subunit alpha 2): 13.0% of control activity at 10.00uM
- IKBKE (inhibitor of nuclear factor kappa B kinase subunit epsilon): 3.0% of control activity at 10.00uM
- MELK (maternal embryonic leucine zipper kinase): 11.0% of control activity at 10.00uM
- AURKC (aurora kinase C): 8.0% of control activity at 1.00uM; 6.0% of control activity at 10.00uM
- PDK1 (pyruvate dehydrogenase kinase 1): 7.0% of control activity at 10.00uM
- MARK3 (microtubule affinity regulating kinase 3): 7.0% of control activity at 10.00uM
- AURKB (aurora kinase B): 6.0% of control activity at 1.00uM; 4.0% of control activity at 10.00uM
- TBK1 (TANK binding kinase 1): 5.0% of control activity at 10.00uM
- FGFR1 (fibroblast growth factor receptor 1): 13.0% of control activity at 10.00uM
